epiphysis
Danio rerio, ZFIN single-gene phenotypes, by affected structure or process

A circumscribed swelling, includes the pineal primordium that appears late in the segmentation period in the dorsal midline of the diencephalon.  It is located directly rostral to the posterior commissure and dorsal to the habenular commissure.

Identifier: ZFA:0000019
Synonyms: corpus pineale; pineal gland; pineal organ
Parent terms: is a anatomical entity; is a multi-tissue structure; part of visual system; part of endocrine system; part of pineal complex
Child terms with annotated genes: pinealocyte (1)
Aspect: zebrafish anatomy

Genes whose perturbation gives this phenotype (21):
- axin1 (axin 1): (increased size) axin1<tm13/tm13> ZDB-PUB-970210-16; (increased size) axin1<tm13/tm13> ZDB-PUB-970616-3; (neuron increased amount) axin1<tm13/tm13> ZDB-PUB-970616-3; 1 more
- fbxo5 (F-box protein 5): (decreased size) fbxo5<x1/x1> ZDB-PUB-130514-1
- noto (notochord homeobox): (decreased amount) noto<n1/n1> ZDB-PUB-160619-4; (decreased size) noto<n1/n1>; zf104Tg ZDB-PUB-080722-13; (absent) WT + MO3-noto ZDB-PUB-191012-5; 2 more
- dkc1 (dyskerin pseudouridine synthase 1): (disorganized) zf104Tg + MO2-dkc1 ZDB-PUB-200620-13
- hrh3 (histamine receptor H3): (calcium ion transport into cytosol increased occurrence) hrh3<uol1/uol1>; jf4Tg ZDB-PUB-200804-2
- parapinopsina (parapinopsin a): (cellular response to blue light disrupted) parapinopsina<zf3021/zf3021> ZDB-PUB-181017-3; (cellular response to red light disrupted) parapinopsina<zf3021/zf3021> ZDB-PUB-181017-3; (cellular response to UV disrupted) parapinopsina<zf3021/zf3021> ZDB-PUB-181017-3
- ppm1e (protein phosphatase, Mg2+/Mn2+ dependent, 1E): (apoptotic) WT + MO1-ppm1e ZDB-PUB-061229-2
- nomo (nodal modulator): (neuron decreased amount) nomo<zf3952/zf3952> ZDB-PUB-240123-5
- mib1 (MIB E3 ubiquitin protein ligase 1): (has extra parts of type neuron) mib1<ta52b/ta52b> ZDB-PUB-080616-25; (has extra parts of type neuron) mib1<ta52b/ta52b> ZDB-PUB-970210-17
- fgf22 (fibroblast growth factor 22): (decreased amount) WT + MO1-fgf22 ZDB-PUB-231003-57
- pax2a (paired box 2a): (decreased width) pax2a<tu29a/tu29a> ZDB-PUB-031103-15
- bmp2a (bone morphogenetic protein 2a): (has fewer parts of type photoreceptor cell) y8Tg + MO1-bmp2a ZDB-PUB-110523-30
- cdh2 (cadherin 2, type 1, N-cadherin (neuronal)): (split) WT + MO1-cdh2 ZDB-PUB-071118-44; (split) cdh2<p79emcf/p79emcf> ZDB-PUB-071118-44; (split bilaterally) cdh2<vu125> ZDB-PUB-121206-27
- ttll3 (tubulin tyrosine ligase-like family, member 3): (bilateral symmetry) WT + MO1-ttll3 ZDB-PUB-090622-6
- otx5 (orthodenticle homolog 5): (decreased amount) WT + MO1-otx5 ZDB-PUB-191012-5; (decreased size) ja4Tg + MO1-otx5 (EKW) ZDB-PUB-080512-7; (absent) WT + MO1-otx5 ZDB-PUB-171204-44
- bsx (brain specific homeobox): (decreased amount) bsx<m1376/m1376>; zf15Tg (AB/TL) ZDB-PUB-180628-2; (absent) bsx<m1376/m1376>; y9Tg ZDB-PUB-220308-6; (neuron projection development increased occurrence) bsx<m1376/m1376>; zf15Tg (AB/TL) ZDB-PUB-180628-2; 22 more
- smad1 (SMAD family member 1): (cellular quality) WT + MO1-smad1 ZDB-PUB-110316-14
- tph2 (tryptophan hydroxylase 2 (tryptophan 5-monooxygenase)): (decreased amount) tph2<ct817/ct817> ZDB-PUB-190701-4
- ndr1 (nodal-related 1): (oblong) ndr1<cz35/cz35>; c161Tg ZDB-PUB-071118-44; (split) ndr1<cz35/cz35>; c161Tg ZDB-PUB-071118-44; (split bilaterally) ndr1<cz35/cz35> ZDB-PUB-121206-27; 4 more
- smad5 (SMAD family member 5): (has fewer parts of type photoreceptor cell) y8Tg + MO3-smad5 ZDB-PUB-110523-30
- camk1gb (calcium/calmodulin dependent protein kinase IGb): (circadian regulation of gene expression decreased magnitude) WT + MO1-camk1gb ZDB-PUB-130110-10
